# regulation of exocytosis (GO:0017157)

Organism: Caenorhabditis elegans
Source: WormEnrichr library GO Biological Process AutoRIF
Set type: genes linked to the term through PubMed papers that mention both

Genes (33):
aex-1, aex-3, C56E6.2, calf-1, cav-1, cav-2, dnj-17, dyn-1, egl-3, egl-30, emb-27, hal-3, ida-1, rab-5, rbd-1, ric-4, rme-2, sep-1, snap-29, snb-1, spe-9, sur-6, syx-4, unc-10, unc-13,
unc-18, unc-2, unc-36, unc-40, unc-6, unc-64, ykt-6, zmp-1
